PEX11B (Homo sapiens): relations recorded in curated interaction databases

PEX11B interacts with ABCA2 (BioGRID) [PMID 33961781]; ACBD5 (BioGRID) [PMID 34079125]; AKAP1 (BioGRID) [PMID 34079125]; BIN3 (IntAct/BioGRID) [PMID 28514442]; COPE (BioGRID) [PMID 27684187]; COQ9 (BioGRID) [PMID 27499296]; CRELD1 (BioGRID) [PMID 33961781]; E2F4 (BIND) [PMID 15782160]; FAF2 (IntAct/BioGRID) [PMID 22119785]; FAM234B (IntAct/BioGRID) [PMID 28514442, 33961781]; FIS1 (IntAct/BioGRID) [PMID 20826455]; H4C1 (BioGRID) [PMID 30804502]; H4C11 (BioGRID) [PMID 30804502]; H4C12 (BioGRID) [PMID 30804502]; H4C13 (BioGRID) [PMID 30804502]; H4C14 (BioGRID) [PMID 30804502]; H4C15 (BioGRID) [PMID 30804502]; H4C16 (BioGRID) [PMID 30804502]; H4C2 (BioGRID) [PMID 30804502]; H4C3 (BioGRID) [PMID 30804502]; H4C4 (BioGRID) [PMID 30804502]; H4C5 (BioGRID) [PMID 30804502]; H4C6 (BioGRID) [PMID 30804502]; H4C8 (BioGRID) [PMID 30804502]; H4C9 (BioGRID) [PMID 30804502].
PEX11B interacts with HECW2 (BioGRID) [PMID 24163370]; HNF4A (BIND) [PMID 14988562]; HSPA1A (BioGRID) [PMID 32687490]; HSPA1B (BioGRID) [PMID 32687490]; HSPA7 (BioGRID) [PMID 32687490]; HTT (IntAct/BioGRID) [PMID 23275563]; LMBR1L (BioGRID) [PMID 31073040]; LMNA (BioGRID) [PMID 32344865]; LYPD3 (IntAct/BioGRID) [PMID 28514442]; MARCHF5 (BioGRID) [PMID 32877691]; MAX (BIND) [PMID 12808131]; MYC (BIND) [PMID 12808131]; NRAS (IntAct/BioGRID) [PMID 30194290]; OCIAD1 (BioGRID) [PMID 32877691]; PEX11G (IntAct/BioGRID) [PMID 20826455]; PEX19 (BIND/IntAct/BioGRID/HPRD) [PMID 10704444, 11390669, 12096124, 14709540, 20531392, 25416956 and 4 more]; PEX3 (BioGRID) [PMID 34079125]; PLEKHA4 (BioGRID) [PMID 31091453]; PXMP2 (BioGRID) [PMID 34079125]; RAB5C (BioGRID) [PMID 34079125]; RHOT2 (BioGRID) [PMID 32877691]; RNF4 (BioGRID) [PMID 29180619]; SAAL1 (BioGRID) [PMID 33961781]; SYCE3 (IntAct/BioGRID) [PMID 28514442, 33961781]; TAF1 (BIND) [PMID 12808131].
PEX11B interacts with TRIM67 (BioGRID) [PMID 36215168]; WLS (IntAct) [PMID 28734904]; ZRANB1 (BioGRID) [PMID 35944360].